TAF7 (TATA-box binding protein associated factor 7) (part 2 of 2)
Homo sapiens, TFLink, small- and large-scale evidence

Targets, continued:
NAP1L3, NAPEPLD, NARF, NARS1, NASP, NAT1, NAT10, NAV2, NAXE, NBAS, NBEA, NBEAL1, NBEAL2, NBL1, NBN, NCAM2, NCAPD2, NCAPG, NCAPH, NCAPH2, NCBP1, NCBP2, NCBP2AS2, NCBP3, NCDN,
NCEH1, NCKAP1, NCKAP5L, NCLN, NCOA1, NCOA2, NCOA3, NCOA4, NCOA5, NCOA7, NCOR1, NCR1, NCSTN, NDC80, NDEL1, NDFIP1, NDOR1, NDRG2, NDST2, NDUFA1, NDUFA10, NDUFA11, NDUFA12, NDUFA13, NDUFA2,
NDUFA3, NDUFA5, NDUFA6, NDUFA7, NDUFA9, NDUFAB1, NDUFAF1, NDUFAF3, NDUFAF5, NDUFAF6, NDUFAF7, NDUFAF8, NDUFB1, NDUFB11, NDUFB2, NDUFB4, NDUFB5, NDUFB6, NDUFB9, NDUFC1, NDUFC2, NDUFC2-KCTD14, NDUFS2, NDUFS3, NDUFS4,
NDUFS5, NDUFS6, NDUFS7, NDUFV1, NDUFV2, NDUFV3, NEBL, NECAB3, NECAP1, NECAP2, NECTIN1, NECTIN2, NEDD8, NEDD8-MDP1, NEFM, NEIL2, NEK1, NEK11, NEK2, NEK4, NEK8, NEK9, NELFA, NELFCD, NELFE,
NEMF, NEMP1, NEMP2, NENF, NEO1, NES, NET1, NEU1, NEURL2, NEUROD4, NF1, NFAT5, NFATC2IP, NFATC3, NFATC4, NFE2, NFE2L1, NFE2L2, NFE2L3, NFKB1, NFKB2, NFKBIA, NFKBID, NFKBIZ, NFS1,
NFU1, NFX1, NFYA, NFYB, NFYC, NGDN, NGF, NGFR, NGLY1, NGRN, NHERF1, NHLRC2, NHLRC3, NHSL1, NHSL3, NIBAN1, NIF3L1, NIFK, NINL, NIP7, NIPA2, NIPAL1, NIPBL, NIPSNAP2, NIPSNAP3B,
NIT1, NKAIN1, NKAIN4, NKAP, NKD1, NKIRAS1, NKRF, NKTR, NLE1, NLGN2, NLK, NLRP1, NLRP6, NMBR, NME1, NME2, NME3, NME4, NME7, NMI, NMNAT1, NMRAL1, NMRK1, NMRK2, NMT1,
NMT2, NMU, NNAT, NNMT, NNT, NOA1, NOAZFP, NOB1, NOC3L, NOC4L, NOCT, NOD1, NOL10, NOL11, NOL12, NOL6, NOL7, NOL8, NOL9, NOLC1, NOM1, NONO, NOP14, NOP16, NOP53,
NOP56, NOP58, NOP9, NOPCHAP1, NOSIP, NOTCH1, NOXA1, NOXO1, NPAT, NPC2, NPIPB2, NPLOC4, NPM1, NPPB, NPPC, NPRL3, NPTN, NPTX2, NPW, NQO1, NR0B2, NR1D2, NR1H2, NR1H3, NR2C2,
NR2F6, NR3C2, NR4A2, NR4A3, NRARP, NRAS, NRBF2, NRDC, NRDE2, NRF1, NRL, NRP2, NRROS, NRSN2, NRTN, NRXN1, NRXN2, NRXN3, NSD1, NSD2, NSD3, NSFL1C, NSL1, NSMAF, NSMCE1,
NSMCE2, NSMCE4A, NSRP1, NSUN3, NSUN4, NSUN6, NSUN7, NT5C, NT5DC1, NT5DC2, NT5DC3, NTMT1, NTRK1, NUAK2, NUBP1, NUBPL, NUCB2, NUCKS1, NUCLEOLIN, NUDC, NUDCD1, NUDCD2, NUDCD3, NUDT1, NUDT10,
NUDT16, NUDT16L1, NUDT17, NUDT18, NUDT2, NUDT4, NUDT4B, NUDT5, NUDT6, NUDT7, NUDT8, NUDT9, NUF2, NUFIP2, NUMA1, NUMB, NUMBL, NUP107, NUP133, NUP153, NUP155, NUP160, NUP188, NUP205, NUP210,
NUP214, NUP37, NUP42, NUP43, NUP50, NUP54, NUP62, NUP62CL, NUP85, NUP88, NUP98, NUPR1, NUS1, NUSAP1, NUTF2, NUTM1, NVL, NXF1, NXN, NXT1, NXT2, NYAP1, OAS3, OAT, OAZ1,
OAZ2, OAZ3, OBI1, OCEL1, OCIAD1, OCRL, ODAD1, ODAD3, ODC1, ODR4, OFD1, OGA, OGDH, OGFOD1, OGFOD3, OGG1, OGT, OIP5, OLA1, OPA1, OPLAH, OR51B5, ORAI1, ORAI3, ORC1,
ORC2, ORC3, ORC4, ORC5, ORC6, ORMDL2, OS9, OSBP, OSBP2, OSBPL11, OSBPL3, OSBPL7, OSBPL8, OSBPL9, OSCAR, OSER1, OSGEP, OSGEPL1, OST4, OSTF1, OTUB1, OTUD1, OTUD3, OTUD5, OTUD6B,
OTUD7A, OTUD7B, OTULIN, OTX2, OXA1L, OXCT1, OXLD1, OXNAD1, P2RX4, P2RY1, P4HA1, P4HB, P4HTM, PAAF1, PAAT, PABPC1, PABPC4, PABPN1, PACC1, PACSIN2, PACSIN3, PAF1, PAFAH1B2, PAFAH1B3, PAFAH2,
PAGE5, PAGR1, PAICS, PAIP1, PAIP2, PAK1IP1, PAK4, PALB2, PALM2AKAP2, PALMD, PALS1, PALS2, PAN2, PAN3, PANK1, PANK2, PANK3, PANK4, PANX1, PAPOLA, PAPOLG, PAPSS1, PAQR3, PAQR4, PARD6A,
PARD6B, PARK7, PARL, PARN, PARP1, PARP16, PARP2, PARP4, PARP9, PARPBP, PASK, PATL1, PATL2, PATZ1, PAWR, PAXBP1, PBDC1, PBK, PBLD, PBRM1, PBXIP1, PCBD2, PCBP1, PCBP2, PCBP4,
PCCA, PCCB, PCDH10, PCDH17, PCDH19, PCDH9, PCDHAC1, PCDHB2, PCDHGA4, PCDHGB1, PCED1B, PCF11, PCGF2, PCGF3, PCID2, PCIF1, PCK1, PCK2, PCLAF, PCLO, PCM1, PCMTD1, PCNA, PCNP, PCNT,
PCNX1, PCNX2, PCNX3, PCNX4, PCSK2, PCSK5, PCTP, PCYOX1, PCYT1A, PDAP1, PDCD10, PDCD2, PDCD4, PDCD5, PDCD6, PDCD6IP, PDCD7, PDE3B, PDE4A, PDE4C, PDE5A, PDE6D, PDE7A, PDE8A, PDF,
PDHB, PDHX, PDIA3, PDIA4, PDIK1L, PDK1, PDK3, PDLIM1, PDLIM4, PDLIM5, PDLIM7, PDPK1, PDPR, PDS5A, PDS5B, PDSS1, PDSS2, PDXDC1, PDXK, PDXP, PDZD8, PDZRN3, PEAK1, PEF1, PELI1,
PELI2, PELP1, PEMT, PENK, PEPD, PER1, PET100, PET117, PEX1, PEX12, PEX13, PEX14, PEX19, PEX2, PEX26, PEX3, PEX39, PEX7, PFDN1, PFDN2, PFDN4, PFDN5, PFKFB2, PFKFB3, PFKM,
PFN1, PFN2, PGAM5, PGAP3, PGBD1, PGBD2, PGBD4, PGBD5, PGD, PGF, PGGT1B, PGK1, PGM2, PGP, PGRMC1, PGS1, PHACTR4, PHAX, PHB2, PHC1, PHC3, PHF12, PHF14, PHF19, PHF2,
PHF21A, PHF21B, PHF3, PHF5A, PHGDH, PHIP, PHKA2, PHKB, PHKG2, PHLDA1, PHLDA2, PHLDB1, PHLPP1, PHLPP2, PHOSPHO2, PHPT1, PHRF1, PHTF1, PHTF2, PHYH, PI4KA, PI4KB, PIAS1, PIAS4, PIBF1,
PIDD1, PIERCE1, PIERCE2, PIEZO1, PIF1, PIGB, PIGBOS1, PIGC, PIGG, PIGK, PIGL, PIGN, PIGO, PIGT, PIGU, PIGV, PIGW, PIGX, PIGY, PIH1D1, PIH1D2, PIK3C2A, PIK3C2B, PIK3CB, PIK3R1,
PIK3R3, PIK3R4, PIKFYVE, PIM1, PIM2, PIMREG, PIN1, PIN4, PINLYP, PINX1, PIP4K2B, PIP4P2, PIP5KL1, PISD, PITHD1, PITPNC1, PITRM1, PJA2, PJVK, PKD1L2, PKIA, PKIB, PKIG, PKM, PKMYT1,
PKN2, PKN3, PKNOX1, PKP4, PLA2G12A, PLAA, PLAAT4, PLAAT5, PLAC9, PLAG1, PLAGL2, PLBD1, PLBD2, PLCB4, PLCG1, PLCG2, PLEKHA3, PLEKHA5, PLEKHF2, PLEKHG2, PLEKHG4, PLEKHG4B, PLEKHH1, PLEKHH3, PLEKHJ1,
PLEKHM3, PLEKHO2, PLIN5, PLK1, PLK2, PLK3, PLK4, PLOD1, PLPBP, PLPP6, PLS1, PLS3, PLSCR1, PLTP, PLXDC1, PLXDC2, PLXNA3, PLXNB1, PLXNB2, PMAIP1, PMEL, PMF1, PMM1, PMPCA, PMPCB,
PMS1, PMS2, PNISR, PNKD, PNMA1, PNN, PNP, PNPLA3, PNPLA4, PNPLA5, PNPLA8, PNPO, PNPT1, PNRC1, PNRC2, PODXL, POFUT1, POFUT2, POFUT4, POGK, POGLUT1, POGLUT2, POGLUT3, POGZ, POLA1,
POLA2, POLB, POLD3, POLD4, POLDIP2, POLDIP3, POLE, POLE2, POLE3, POLE4, POLG, POLG2, POLH, POLI, POLK, POLM, POLQ, POLR1A, POLR1C, POLR1D, POLR1E, POLR1F, POLR1G, POLR1H, POLR2A,
POLR2B, POLR2C, POLR2H, POLR2J, POLR2J3, POLR2K, POLR2L, POLR2M, POLR3A, POLR3C, POLR3D, POLR3E, POLR3G, POLR3GL, POLR3H, POLR3K, POM121, POMP, POP1, POP4, POP5, POP7, POR, POU2F1, POU2F3,
PPA2, PPAN, PPARD, PPAT, PPCDC, PPDPF, PPFIA3, PPFIA4, PPIA, PPIB, PPID, PPIF, PPIG, PPIH, PPIL1, PPIL2, PPIL3, PPIL4, PPIL6, PPIP5K2, PPM1B, PPM1D, PPM1E, PPM1F, PPM1G,
PPM1H, PPOX, PPP1CA, PPP1CB, PPP1CC, PPP1R10, PPP1R12A, PPP1R12B, PPP1R12C, PPP1R13L, PPP1R14B, PPP1R15A, PPP1R15B, PPP1R16A, PPP1R2, PPP1R21, PPP1R37, PPP1R3B, PPP1R3D, PPP1R7, PPP1R8, PPP1R9A, PPP1R9B, PPP2CA, PPP2R1A,
PPP2R1B, PPP2R2A, PPP2R2D, PPP2R3B, PPP2R3C, PPP2R5A, PPP2R5B, PPP2R5C, PPP2R5D, PPP2R5E, PPP3CB, PPP3CC, PPP4C, PPP4R1, PPP4R2, PPP4R3A, PPP4R3B, PPP4R4, PPP5C, PPP5D1P, PPP6C, PPP6R1, PPP6R2, PPP6R3, PPRC1,
PPT1, PPT2, PPTC7, PPWD1, PQBP1, PRADC1, PRAG1, PRAME, PRC1, PRCP, PRDM10, PRDM14, PRDM15, PRDM2, PRDM4, PRDM5, PRDX1, PRDX2, PRDX3, PRDX5, PRDX6, PRELID1, PRELID2, PRELID3A, PRH1,
PRICKLE1, PRICKLE3, PRIM1, PRIMA1, PRIMPOL, PRKAA1, PRKAB2, PRKACA, PRKACB, PRKAG1, PRKCA, PRKCQ, PRKDC, PRKRA, PRMT1, PRMT2, PRMT2IP, PRMT3, PRMT5, PRMT6, PRMT7, PROCA1, PRORP, PROSER1, PRP4K,
PRPF18, PRPF3, PRPF31, PRPF38A, PRPF38B, PRPF39, PRPF4, PRPF40A, PRPF40B, PRPSAP1, PRR11, PRR12, PRR13, PRR14L, PRR3, PRRC2A, PRRC2B, PRRC2C, PRRG2, PRRT1, PRSS27, PRSS50, PRTFDC1, PRXL2B, PSAT1,
PSCA, PSEN1, PSIP1, PSKH1, PSMA1, PSMA2, PSMA3, PSMA4, PSMA5, PSMA7, PSMB1, PSMB2, PSMB3, PSMB4, PSMB5, PSMB6, PSMB7, PSMC1, PSMC2, PSMC3, PSMC3IP, PSMC4, PSMC5, PSMC6, PSMD1,
PSMD10, PSMD11, PSMD12, PSMD13, PSMD2, PSMD3, PSMD4, PSMD5, PSMD7, PSMD8, PSMD9, PSME3, PSME4, PSMF1, PSMG1, PSMG2, PSPC1, PSPH, PSRC1, PSTK, PTAR1, PTBP1, PTBP2, PTBP3, PTCD1,
PTCD2, PTCD3, PTDSS1, PTDSS2, PTEN, PTER, PTGES3, PTGES3L, PTGR3, PTGS2, PTK7, PTMA, PTMS, PTOV1, PTP4A1, PTP4A2, PTP4A3, PTPA, PTPDC1, PTPMT1, PTPN1, PTPN12, PTPN13, PTPN14, PTPN21,
PTPN23, PTPN4, PTPN6, PTPN7, PTPN9, PTPRG, PTPRK, PTPRN, PTPRZ1, PTRH2, PTRHD1, PTS, PTTG1, PUF60, PUM1, PUM2, PUM3, PURA, PURB, PURG, PUS1, PUS10, PUS7, PUS7L, PWP1,
PWWP2A, PWWP3A, PXK, PXMP2, PXT1, PYGB, PYROXD1, PYURF, QDPR, QNG1, QPCTL, QRICH1, QRSL1, QSER1, QSOX1, QSOX2, QTMAN, QTRT1, R3HCC1, R3HCC1L, R3HDM1, RAB10, RAB11A, RAB11FIP1, RAB11FIP4,
RAB12, RAB17, RAB18, RAB1A, RAB21, RAB22A, RAB24, RAB27A, RAB28, RAB2A, RAB30, RAB32, RAB33B, RAB34, RAB39A, RAB3A, RAB3B, RAB3GAP1, RAB3GAP2, RAB40C, RAB4A, RAB5A, RAB5B, RAB5C, RAB5IF,
RAB7A, RAB8A, RABEP1, RABEP2, RABEPK, RABGAP1, RABGAP1L, RABGEF1, RABGGTA, RABGGTB, RABL3, RABL6, RACK1, RAD1, RAD17, RAD18, RAD21, RAD21L1, RAD23A, RAD23B, RAD51AP1, RAD52, RAD54B, RAD54L, RAD9A,
RAD9B, RAE1, RAF1, RAG1, RAI14, RALA, RALGAPA1, RALGDS, RALGPS2, RALY, RAMAC, RAN, RANBP1, RANBP10, RANBP17, RANBP2, RANBP3, RANBP6, RANBP9, RANGAP1, RAP1B, RAP1GAP, RAP1GDS1, RAP2B, RAPGEF1,
RAPGEF6, RAPH1, RARG, RARS1, RARS2, RASA1, RASA2, RASAL2, RASD1, RASL11B, RASSF10, RASSF4, RASSF5, RAVER1, RAVER2, RB1, RBBP4, RBBP5, RBBP6, RBBP7, RBFOX2, RBIS, RBL1, RBM10, RBM12,
RBM12B, RBM14, RBM15, RBM15B, RBM17, RBM18, RBM22, RBM23, RBM25, RBM26, RBM27, RBM28, RBM3, RBM33, RBM34, RBM38, RBM39, RBM4, RBM42, RBM43, RBM45, RBM48, RBM4B, RBM5, RBM8A,
RBMS1, RBMX, RBMXL1, RBP1, RBPJ, RBPMS, RBPMS2, RBSN, RBX1, RC3H1, RCAN2, RCBTB1, RCC1, RCC2, RCCD1, RCE1, RCHY1, RCL1, RCN1, RCN2, RCOR1, RCOR2, RCOR3, RCSD1, RDH10,
RDH11, RDX, RECQL, RECQL5, REDIC1, REEP3, REEP5, RELA, RELL1, RELT, REPS1, RERE, RESF1, RETSAT, REV1, REV3L, REX1BD, REXO1, REXO2, REXO4, REXO5, RFC1, RFC2, RFC3, RFC5,
RFESD, RFK, RFT1, RFWD3, RFX1, RFX3, RFX7, RFXANK, RGL1, RGL2, RGS2, RGS3, RGS5, RGS6, RGS9, RHAG, RHBDD1, RHBDD2, RHBDD3, RHBG, RHCE, RHNO1, RHO, RHOA, RHOB,
RHOBTB3, RHOF, RHOT2, RHPN2, RIBC1, RIC1, RIC3, RIC8A, RIC8B, RICTOR, RIDA, RIF1, RIGI, RILP, RIMOC1, RIN3, RING1, RINT1, RIOK1, RIOK2, RIOX1, RIPK2, RIPOR3, RITA1, RLF,
RLIM, RMC1, RMDN1, RMDN2, RMI1, RMND1, RMND5B, RMP64, RNASE4, RNASEH1, RNASEH2A, RNASEH2C, RNASEK, RNASEK-C17orf49, RNASEL, RND1, RND2, RND3, RNF10, RNF103, RNF11, RNF113A, RNF115, RNF121, RNF122,
RNF130, RNF138, RNF141, RNF144B, RNF146, RNF149, RNF151, RNF157, RNF166, RNF167, RNF168, RNF169, RNF181, RNF185, RNF187, RNF19B, RNF2, RNF212B, RNF213, RNF216, RNF217, RNF220, RNF26, RNF32, RNF34,
RNF38, RNF4, RNF40, RNF41, RNF44, RNF5, RNF6, RNF7, RNFT1, RNH1, RNMT, RNPEP, RNPS1, RO60, ROBO3, ROR1, ROR2, RP9, RPA2, RPA3, RPAIN, RPAP1, RPAP2, RPAP3, RPE,
RPF1, RPF2, RPH3A, RPH3AL, RPIA, RPL10, RPL10A, RPL11, RPL12, RPL13, RPL13A, RPL14, RPL15, RPL17, RPL17-C18orf32, RPL18, RPL18A, RPL19, RPL21, RPL22, RPL22L1, RPL23, RPL23A, RPL24, RPL26,
RPL26L1, RPL27, RPL27A, RPL28, RPL29, RPL3, RPL30, RPL31, RPL32, RPL34, RPL35, RPL35A, RPL36, RPL36A, RPL36A-HNRNPH2, RPL36AL, RPL37, RPL37A, RPL38, RPL39, RPL39L, RPL3L, RPL4, RPL41, RPL5,
RPL6, RPL7, RPL7A, RPL7L1, RPL8, RPL9, RPLP0, RPLP1, RPLP2, RPN1, RPP21, RPP25L, RPP38, RPP40, RPRD1B, RPRD2, RPS10, RPS10-NUDT3, RPS11, RPS12, RPS13, RPS14, RPS15, RPS15A, RPS16,
RPS17, RPS18, RPS19, RPS2, RPS20, RPS21, RPS23, RPS24, RPS25, RPS26, RPS27, RPS27A, RPS27L, RPS28, RPS29, RPS3, RPS3A, RPS4X, RPS4Y1, RPS5, RPS6, RPS6KA5, RPS6KB1, RPS6KB2, RPS6KC1,
RPS7, RPS8, RPS9, RPSA, RPTOR, RPUSD4, RRAGA, RRAS, RRAS2, RRBP1, RREB1, RRM2, RRM2B, RRN3, RRP1, RRP12, RRP15, RRP1B, RRP36, RRP7A, RRP8, RRS1, RSAD1, RSBN1, RSBN1L,
RSF1, RSL1D1, RSL24D1, RSPH3, RSPH4A, RSPH6A, RSPO2, RSPRY1, RSRC2, RSRP1, RSU1, RTCA, RTEL1, RTEL1-TNFRSF6B, RTF2, RTKN2, RTL10, RTL8C, RTN3, RTN4, RTN4IP1, RTRAF, RTTN, RUFY1, RUFY2,
RUNDC1, RUNX1, RUNX2, RUSC2, RUSF1, RUVBL1, RUVBL2, RWDD1, RWDD2A, RWDD2B, RWDD4, RXFP4, RXRB, RYK, RYR2, S100A1, S100A11, S100A13, S100A2, S100PBP, S1PR2, S1PR3, SAAL1, SACK1D, SACK1E,
SACM1L, SAE1, SAFB, SAFB2, SALL1, SALL4, SAMD4A, SAMD4B, SAMM50, SAMSN1, SAMTOR, SAP130, SAP18, SAP30BP, SAP30L, SAR1A, SAR1B, SARAF, SARNP, SARS2, SART1, SART3, SASS6, SAT1, SATB2,
SAV1, SAXO1, SAYSD1, SBDS, SBK3, SBNO1, SBNO2, SC5D, SCAF1, SCAF11, SCAF4, SCAF8, SCAI, SCAMP1, SCAMP4, SCAMP5, SCAND3, SCAP, SCCPDH, SCD, SCFD1, SCG5, SCGB2B2, SCGB3A2, SCLY,
SCN9A, SCNN1A, SCO1, SCOC, SCP2, SCRIB, SCRN3, SCRT1, SCYL2, SCYL3, SDAD1, SDC4, SDCBP, SDCBP2, SDCCAG8, SDE2, SDF2, SDF2L1, SDF4, SDHAF1, SDHAF2, SDHB, SDHC, SDHD, SDR39U1,
SDSL, SEC11A, SEC13, SEC14L1, SEC22B, SEC22C, SEC23A, SEC23IP, SEC24A, SEC24B, SEC24C, SEC24D, SEC31A, SEC61A1, SEC61B, SEC62, SEC63, SECISBP2, SECISBP2L, SECTM1, SELENOF, SELENOH, SELENOI, SELENOK, SELENOT,
SELENOW, SEM1, SEMA5A, SEMA6A, SEMA7A, SENP1, SENP3, SENP3-EIF4A1, SENP5, SENP6, SENP7, SEPHS1, SEPHS2, SEPSECS, SEPTIN1, SEPTIN10, SEPTIN11, SEPTIN2, SEPTIN7, SERAC1, SERBP1, SERF2, SERINC1, SERINC3, SERINC4,
SERINC5, SERP1, SERPINB9, SERPINE1, SERPINH1, SERPINI1, SERTAD1, SERTAD2, SERTAD3, SESN1, SESN2, SET, SETBP1, SETD1B, SETD2, SETD3, SETD4, SETD5, SETD6, SETD9, SETDB1, SETDB2, SETMAR, SETX, SEZ6,
SEZ6L2, SF1, SF3A2, SF3B1, SF3B2, SF3B3, SF3B5, SF3B6, SFN, SFPQ, SFR1, SFRP1, SFRP2, SFSWAP, SFT2D1, SFT2D2, SFT2D3, SFTA2, SFXN1, SFXN2, SFXN4, SFXN5, SGF29, SGK1, SGK3,
SGMS1, SGO1, SGPL1, SGSM2, SH2B1, SH2B3, SH2D3C, SH2D6, SH3BGRL2, SH3BP5L, SH3GL1, SH3GL2, SH3GLB1, SH3YL1, SHARPIN, SHB, SHC1, SHC4, SHCBP1, SHF, SHISA2, SHLD1, SHLD2, SHLD3, SHOC2,
SHROOM1, SIAH1, SIDT1, SIDT2, SIK3, SIKE1, SIL1, SINHCAF, SIPA1L1, SIPA1L3, SIRAL1, SIRT1, SIRT5, SIX4, SIX5, SKA1, SKA3, SKI, SKIC3, SKIC8, SKIDA1, SKIL, SKP1, SLAIN1, SLAIN2,
SLBP, SLC10A3, SLC12A1, SLC12A2, SLC15A4, SLC16A10, SLC16A13, SLC16A6, SLC16A9, SLC19A2, SLC1A5, SLC20A1, SLC20A2, SLC22A4, SLC24A1, SLC24A2, SLC25A12, SLC25A16, SLC25A25, SLC25A28, SLC25A3, SLC25A32, SLC25A33, SLC25A35, SLC25A36,
SLC25A4, SLC25A44, SLC25A5, SLC25A51, SLC25A53, SLC25A6, SLC26A1, SLC26A2, SLC26A6, SLC27A4, SLC27A5, SLC29A1, SLC29A2, SLC2A1, SLC2A3, SLC2A8, SLC30A1, SLC30A5, SLC30A6, SLC30A9, SLC33A1, SLC33A2, SLC35A2, SLC35A3, SLC35A4,
SLC35B1, SLC35B2, SLC35B3, SLC35D1, SLC35E1, SLC35E3, SLC35F1, SLC35F2, SLC35F5, SLC35G6, SLC36A1, SLC36A4, SLC37A3, SLC38A1, SLC38A12, SLC38A2, SLC38A9, SLC39A10, SLC39A13, SLC39A14, SLC39A3, SLC39A6, SLC39A7, SLC39A9, SLC3A2,
SLC43A2, SLC44A1, SLC44A2, SLC45A4, SLC49A4, SLC4A1AP, SLC4A7, SLC5A3, SLC60A2, SLC66A1, SLC66A3, SLC68A1, SLC6A11, SLC6A6, SLC6A8, SLC71A1, SLC71A3P, SLC7A1, SLC7A11, SLC7A5, SLC7A6, SLC7A6OS, SLC7A7, SLC8A2, SLC9A1,
SLC9A5, SLC9A6, SLC9A8, SLC9B1, SLC9D1, SLCO1A2, SLF1, SLIRP, SLIRP-OT1, SLIT2, SLK, SLMAP, SLTM, SLU7, SLX4IP, SLX9, SMAD1, SMAD2, SMAD5, SMAD7, SMAP1, SMARCAD1, SMARCC1, SMARCC2, SMARCD1,
SMARCD2, SMARCD3, SMC1A, SMC2, SMC3, SMC4, SMC5, SMCHD1, SMCO4, SMCR8, SMDT1, SMG5, SMG7, SMG8, SMG9, SMIM10L1, SMIM12, SMIM13, SMIM14, SMIM15, SMIM19, SMIM20, SMIM26, SMIM30, SMIM8,
SMNDC1, SMO, SMOX, SMPD2, SMPD4, SMPDL3B, SMTN, SMU1, SMURF2, SMYD3, SNAI1, SNAI3, SNAP23, SNAP29, SNAPC1, SNAPC4, SNAPC5, SNAPIN, SND1, SNF8, SNIP1, SNRK, SNRNP200, SNRNP25, SNRNP27,
SNRNP35, SNRNP40, SNRNP48, SNRNP70, SNRPA, SNRPA1, SNRPB, SNRPB2, SNRPC, SNRPD1, SNRPD2, SNRPD3, SNRPE, SNRPF, SNRPG, SNRPN, SNTB2, SNURF, SNX1, SNX13, SNX14, SNX17, SNX18, SNX19, SNX22,
SNX29, SNX3, SNX30, SNX33, SNX5, SNX7, SNX8, SOCS1, SOCS4, SOCS7, SOD1, SOD2, SOHLH2, SON, SORD, SORL1, SORT1, SOS1, SOS2, SOST, SOWAHC, SOX11, SOX13, SOX15, SOX18,
SOX2, SOX3, SOX7, SP1, SP3, SP4, SP5, SP6, SPA17, SPAG4, SPAG5, SPAG7, SPAG9, SPAST, SPATA1, SPATA17, SPATA24, SPATA2L, SPATA33, SPATA4, SPC24, SPCS1, SPCS2, SPCS3, SPDL1,
SPDYC, SPECC1, SPESP1, SPG11, SPG21, SPG7, SPHK2, SPIDR, SPIN1, SPIN3, SPINT2, SPIRE1, SPIRE2, SPMAP2L, SPMIP4, SPN, SPNS1, SPOCK1, SPOPL, SPOUT1, SPPL2B, SPRED1, SPRED2, SPRTN, SPRY2,
SPRY4, SPRYD4, SPSB1, SPSB2, SPSB4, SPTAN1, SPTBN1, SPTBN4, SPTLC1, SPTLC2, SPTY2D1, SPX, SQSTM1, SRA1, SRBD1, SRC, SRCAP, SRD5A1, SREBF1, SREBF2, SREK1, SREK1IP1, SRF, SRGAP1, SRGAP3,
SRGN, SRI, SRM, SRP14, SRP19, SRP54, SRP68, SRP72, SRP9, SRPK1, SRPRA, SRRD, SRRM1, SRRM2, SRRM3, SRRM5, SRRT, SRSF1, SRSF11, SRSF2, SRSF3, SRSF4, SRSF5, SRSF6, SRSF7,
SRSF9, SRXN1, SS18, SS18L1, SSBP1, SSBP2, SSBP4, SSMEM1, SSNA1, SSR1, SSR3, SSR4, SSRP1, SSTR1, SSU72, ST13, ST20, ST3GAL1, ST3GAL2, ST3GAL3, ST6GAL1, ST6GAL2, ST6GALNAC1, ST6GALNAC3, ST6GALNAC4,
ST7, ST7L, STAC, STAG1, STAG2, STAM, STAP2, STARD3, STARD3NL, STARD4, STARD5, STARD6, STARD7, STAT2, STAT5B, STAU1, STAU2, STC2, STIL, STIM1, STIP1, STK11, STK11IP, STK16, STK17A,
STK17B, STK24, STK26, STK3, STK35, STK36, STK38, STK4, STK40, STKLD1, STMN1, STMN3, STMP1, STOM, STOML2, STON2, STRADA, STRAP, STRBP, STRIP1, STRIP2, STRN, STRN3, STRN4, STT3B,
STX10, STX16, STX16-NPEPL1, STX18, STX5, STXBP1, STXBP2, STXBP3, STXBP5, STYX, STYXL1, SUB1, SUCLA2, SUCLG2, SUCNR1, SUCO, SUFU, SUGCT, SUGP1, SUGT1, SULT6B1, SUMF1, SUMF2, SUMO1, SUMO2,
SUMO3, SUN1, SUPT16H, SUPT3H, SUPT5H, SUPT6H, SUPT7L, SUPV3L1, SURF2, SURF4, SURF6, SUSD1, SUV39H2, SUZ12, SVBP, SWI5, SWSAP1, SWT1, SYAP1, SYCE2, SYCP2L, SYDE2, SYF2, SYN1, SYN2,
SYN3, SYNCRIP, SYNE1, SYNE2, SYNGR4, SYNJ1, SYNPO2, SYNRG, SYP, SYS1-DBNDD2, SYT1, SYT12, SYT17, SYT5, SYT7, SYVN1, SZRD1, SZT2, TAB1, TACC3, TACO1, TADA1, TADA3, TAF1, TAF11,
TAF12, TAF13, TAF15, TAF1A, TAF1B, TAF1D, TAF2, TAF3, TAF4, TAF4B, TAF5, TAF5L, TAF6, TAF6L, TAF7, TAF8, TAF9, TAFA2, TAFA4, TAFA5, TAGLN, TAGLN2, TAL1, TALDO1, TANGO6,
TANK, TAOK1, TAOK3, TAP2, TARDBP, TARS1, TARS2, TARS3, TAS1R1, TAS2R14, TASOR, TATDN1, TATDN2, TATDN3, TAX1BP3, TBC1D10C, TBC1D13, TBC1D14, TBC1D15, TBC1D17, TBC1D19, TBC1D2, TBC1D22A, TBC1D22B, TBC1D23,
TBC1D31, TBC1D32, TBC1D8, TBCC, TBCCD1, TBCD, TBCE, TBCK, TBL2, TBL3, TBP, TBPL1, TBX18, TBX6, TBXA2R, TCAF1, TCAP, TCEA1, TCEAL9, TCEANC2, TCERG1, TCF12, TCF19, TCF25, TCF3,
TCF4, TCF7L2, TCHP, TCIRG1, TCOF1, TCP1, TCP11L1, TCTA, TCTN1, TCTN3, TDG, TDP1, TDP2, TDRD7, TDRP, TEAD1, TEAD3, TEAD4, TEC, TECR, TEDC1, TEFM, TEN1, TENT2, TENT4B,
TENT5A, TENT5B, TEP1, TEPSIN, TERF1, TERF2, TERF2IP, TESK2, TESMIN, TET1, TET2, TET3, TEX10, TEX14, TEX2, TEX22, TEX30, TEX38, TEX9, TFAM, TFAP2A, TFAP4, TFB1M, TFB2M, TFCP2,
TFE3, TFG, TFPT, TFRC, TGDS, TGFBRAP1, TGIF1, TGIF2, TGOLN2, TGS1, THADA, THAP1, THAP10, THAP11, THAP3, THAP4, THAP5, THAP6, THAP7, THAP8, THAP9, THBD, THBS1, THBS3, THBS4,
THEM4, THNSL1, THOC1, THOC2, THOC5, THOC6, THRAP3, THRB, THSD8, THTPA, THUMPD1, THUMPD2, THUMPD3, THY1, THYN1, TIA1, TIAL1, TICRR, TIFA, TIGD1, TIGD4, TIGD5, TIGD6, TIGD7, TIMCC,
TIMELESS, TIMM10, TIMM13, TIMM17A, TIMM17B, TIMM22, TIMM29, TIMM44, TIMM50, TIMM8B, TIMMDC1, TIMP2, TIMP3, TINF2, TIPARP, TIPIN, TJAP1, TJP1, TJP2, TJP3, TK1, TK2, TKFC, TKT, TLCD1,
TLCD2, TLCD5, TLE1, TLE3, TLE4, TLK1, TLL2, TLN2, TLNRD1, TM2D1, TM2D2, TM2D3, TM4SF19, TM7SF2, TM7SF3, TM9SF4, TMA16, TMBIM4, TMBIM6, TMC6, TMC7, TMCO1, TMCO6, TMED10, TMED2,
TMED4, TMED5, TMED9, TMEFF1, TMEM101, TMEM106B, TMEM11, TMEM116, TMEM121B, TMEM126A, TMEM126B, TMEM128, TMEM131, TMEM132B, TMEM134, TMEM138, TMEM140, TMEM144, TMEM147, TMEM14B, TMEM14C, TMEM164, TMEM165, TMEM167A, TMEM167B,
TMEM168, TMEM170A, TMEM175, TMEM177, TMEM179B, TMEM18, TMEM183A, TMEM186, TMEM187, TMEM192, TMEM198, TMEM200B, TMEM200C, TMEM203, TMEM214, TMEM216, TMEM217, TMEM219, TMEM222, TMEM223, TMEM230, TMEM232, TMEM234, TMEM237, TMEM238,
TMEM242, TMEM243, TMEM245, TMEM247, TMEM248, TMEM256, TMEM256-PLSCR3, TMEM258, TMEM259, TMEM260, TMEM263, TMEM267, TMEM268, TMEM273, TMEM35B, TMEM38B, TMEM39A, TMEM39B, TMEM41A, TMEM41B, TMEM42, TMEM43, TMEM50A, TMEM50B, TMEM52,
TMEM59, TMEM60, TMEM63A, TMEM68, TMEM69, TMEM70, TMEM79, TMEM87A, TMEM94, TMEM97, TMEM9B, TMPO, TMPPE, TMSB10, TMSB4X, TMUB2, TMX1, TMX4, TNFAIP3, TNFAIP8, TNFRSF10A, TNFRSF10B, TNFRSF10D, TNFRSF11A, TNFRSF12A,
TNFRSF1B, TNFRSF21, TNFSF9, TNIK, TNKS, TNKS2, TNNC1, TNNC2, TNPO1, TNPO3, TNRC18, TNRC6B, TNRC6C, TNS2, TOB1, TOB2, TOE1, TOGARAM1, TOLLIP, TOMM20, TOMM20L, TOMM22, TOMM34, TOMM5, TOMM6,
TOMM7, TOMM70, TOP1, TOP2B, TOP3A, TOP3B, TOPORS, TOR1A, TOR1AIP1, TOR1AIP2, TOR1B, TOR4A, TOX, TP53, TP53BP2, TP53INP1, TP53RK, TP53TG5, TPBG, TPCN1, TPD52L1, TPD52L2, TPGS1, TPGS2, TPH2,
TPI1, TPK1, TPM1, TPM2, TPM3, TPM4, TPMT, TPP2, TPR, TPRA1, TPRKB, TPRN, TPST1, TPT1, TRA2A, TRA2B, TRADD, TRAF2, TRAF4, TRAF5, TRAF6, TRAF7, TRAFD1, TRAJ34, TRAJ35,
TRAK1, TRAM1, TRAM2, TRAP1, TRAPPC10, TRAPPC12, TRAPPC13, TRAPPC14, TRAPPC2, TRAPPC2B, TRAPPC2L, TRAPPC3, TRAPPC4, TRAPPC5, TRAPPC6A, TRAPPC6B, TRAPPC8, TRAPPC9, TRDMT1, TREX1, TREX2, TRGV1, TRIAP1, TRIB1, TRIB2,
TRIB3, TRIM23, TRIM24, TRIM25, TRIM27, TRIM28, TRIM33, TRIM35, TRIM36, TRIM38, TRIM39, TRIM4, TRIM41, TRIM44, TRIM46, TRIM52, TRIM56, TRIM66, TRIM69, TRIM7, TRIM71, TRIO, TRIP11, TRIP4, TRIR,
TRIT1, TRMO, TRMT1, TRMT10C, TRMT11, TRMT112, TRMT13, TRMT1L, TRMT2A, TRMT2B, TRMT44, TRMT5, TRMT61B, TRMU, TRNAU1AP, TRNP1, TRNT1, TROAP, TRPC1, TRPC4AP, TRPM4, TRPM7, TRPT1, TRUB1, TRUB2,
TSC1, TSC22D1, TSC22D2, TSC22D4, TSEN15, TSEN2, TSEN54, TSFM, TSGA10, TSLIG1, TSLIG2, TSLIG3B, TSLIG3C, TSN, TSNAX, TSNAX-DISC1, TSNAXIP1, TSPAN10, TSPAN17, TSPAN2, TSPAN3, TSPAN4, TSPOAP1, TSPYL1, TSPYL2,
TSPYL4, TSR1, TSR2, TSR3, TSSC4, TSSK3, TSSK6, TST, TSTD2, TSTD3P, TTC1, TTC12, TTC13, TTC14, TTC17, TTC21B, TTC23, TTC27, TTC28, TTC3, TTC31, TTC32, TTC4, TTC8, TTC9C,
TTF1, TTF2, TTI1, TTI2, TTK, TTLL12, TTLL4, TTLL7, TTLL9, TTPAL, TUBA1A, TUBA1B, TUBA1C, TUBA4A, TUBB2A, TUBB2B, TUBB3, TUBB4B, TUBB6, TUBD1, TUBG1, TUBGCP2, TUBGCP3, TUBGCP5, TUBGCP6,
TUFT1, TULP3, TUSC2, TUSC3, TUT1, TUT4, TUT7, TVP23B, TVP23C, TWF1, TWF2, TWNK, TWSG1, TXLNA, TXLNG, TXN, TXN2, TXNDC11, TXNDC12, TXNDC15, TXNDC16, TXNIP, TXNL1, TXNL4B, TXNRD1,
TXNRD2, TYSND1, TYW1B, TYW2, TYW3, TYW5, TZMP1, U2AF2, UAP1, UBA1, UBA2, UBA3, UBA52, UBA6, UBAC2, UBALD1, UBAP1, UBAP2, UBAP2L, UBB, UBC, UBE2A, UBE2C, UBE2D1, UBE2D2,
UBE2D3, UBE2E1, UBE2F, UBE2F-SCLY, UBE2G1, UBE2G2, UBE2H, UBE2J1, UBE2J2, UBE2K, UBE2L3, UBE2L5, UBE2M, UBE2N, UBE2Q2, UBE2R2, UBE2S, UBE2T, UBE2V2, UBE2W, UBE2Z, UBE3A, UBE3B, UBE3C, UBE3D,
UBE4A, UBE4B, UBFD1, UBIAD1, UBL5, UBL7, UBLCP1, UBN1, UBN2, UBOX5, UBP1, UBQLN1, UBQLN2, UBQLN4, UBR3, UBR4, UBR5, UBR7, UBTD1, UBTF, UBXN1, UBXN10, UBXN2A, UBXN4, UCHL1,
UCK2, UCKL1, UCP2, UEVLD, UFC1, UFD1, UFL1, UFM1, UFSP1, UGCG, UGDH, UGGT1, UGGT2, UGP2, UGT3A2, UHMK1, UHRF2, UIMC1, ULBP1, ULBP3, ULK1, ULK2, ULK3, UMAD1, UMPS,
UNC119, UNC13A, UNC13D, UNC45A, UNC50, UNC5B, UNC5D, UNG, UPF1, UPF3A, UPK3BL1, UPP2, UQCC1, UQCC2, UQCC3, UQCC4, UQCC5, UQCC6, UQCR10, UQCR11, UQCRB, UQCRC1, UQCRC2, UQCRH, URB1,
URB2, URGCP-MRPS24, UROS, USE1, USF1, USF2, USHBP1, USO1, USP1, USP10, USP11, USP14, USP15, USP16, USP21, USP22, USP24, USP25, USP28, USP3, USP32, USP33, USP34, USP37, USP38,
USP39, USP4, USP40, USP42, USP44, USP45, USP47, USP48, USP5, USP53, USP54, USP6NL, USP7, USP8, USP9X, USPL1, UTP11, UTP14A, UTP15, UTP18, UTP20, UTP23, UTP3, UTP4, UTP6,
UTRN, UXT, VAC14, VAMP1, VAMP2, VAMP4, VAMP7, VAMP8, VANGL2, VARS1, VARS2, VASN, VASP, VAT1L, VAV1, VCL, VCPIP1, VCPKMT, VDAC2, VEPH1, VEZF1, VEZT, VGF, VIM, VIPAS39,
VIRMA, VLDLR, VMA12, VMA22, VMAC, VMP1, VPS11, VPS13B, VPS13D, VPS16, VPS18, VPS25, VPS26A, VPS26C, VPS28, VPS29, VPS33A, VPS33B, VPS35, VPS35L, VPS36, VPS37A, VPS37C, VPS37D, VPS39,
VPS45, VPS4A, VPS4B, VPS50, VPS51, VPS52, VPS53, VPS54, VPS9D1, VRK1, VRTN, VSIG10, VSIG10L, VSNL1, VTA1, VTI1A, VWA5A, VWA8, VWDE, WAC, WAPL, WARS1, WARS2, WASF2, WASHC5,
WASL, WBP1, WBP11, WBP1L, WBP4, WDCP, WDFY1, WDFY2, WDFY3, WDHD1, WDPCP, WDR1, WDR11, WDR12, WDR18, WDR20, WDR24, WDR25, WDR26, WDR27, WDR3, WDR31, WDR33, WDR36, WDR37,
WDR4, WDR41, WDR43, WDR44, WDR45B, WDR46, WDR47, WDR48, WDR53, WDR54, WDR5B, WDR62, WDR70, WDR73, WDR74, WDR75, WDR76, WDR77, WDR81, WDR82, WDR87, WDR89, WDR91, WDSUB1, WEE1,
WFS1, WIZ, WNK1, WNT1, WRAP53, WRNIP1, WSB1, WSB2, WTAP, WTIP, WWC1, WWC2, WWP1, WWP2, XAB2, XBP1, XKR4, XKR6, XKR9, XPA, XPC, XPNPEP3, XPO1, XPO4, XPO5,
XPO6, XPO7, XPOT, XPR1, XRCC1, XRCC2, XRCC4, XRCC5, XRCC6, XRN1, XRN2, XRRA1, XTBD1, XXYLT1, YAE1, YAP1, YARS1, YARS2, YBEY, YBX1, YBX3, YEATS4, YES1, YIF1B, YIPF2,
YIPF3, YIPF4, YIPF6, YIPF7, YJU2, YKT6, YLPM1, YME1L1, YOD1, YPEL1, YPEL3, YRDC, YTHDC1, YTHDC2, YTHDF2, YTHDF3, YWHAE, YWHAG, YWHAH, YWHAQ, YWHAZ, YY1, YY1AP1, ZAR1L, ZBED1,
ZBED11, ZBED5, ZBED6, ZBED8, ZBED8L, ZBTB1, ZBTB10, ZBTB14, ZBTB18, ZBTB2, ZBTB20, ZBTB25, ZBTB26, ZBTB34, ZBTB35, ZBTB37, ZBTB39, ZBTB4, ZBTB40, ZBTB43, ZBTB44, ZBTB45, ZBTB5, ZBTB6, ZBTB7B,
ZBTB9, ZC2HC1A, ZC3H10, ZC3H11A, ZC3H11D, ZC3H12A, ZC3H12C, ZC3H13, ZC3H15, ZC3H18, ZC3H4, ZC3H6, ZC3H7A, ZC3H7B, ZC3HAV1, ZC3HC1, ZCCHC10, ZCCHC17, ZCCHC2, ZCCHC24, ZCCHC4, ZCCHC8, ZCCHC9, ZCRB1, ZCWPW1,
ZCWPW2, ZDHHC1, ZDHHC16, ZDHHC17, ZDHHC3, ZDHHC4, ZDHHC5, ZDHHC6, ZDHHC7, ZEB2, ZER1, ZFAND1, ZFAND2A, ZFAND2B, ZFAND3, ZFAND4, ZFAND5, ZFAND6, ZFAT, ZFHX2, ZFP36, ZFP36L1, ZFP36L2, ZFP42, ZFP62,
ZFP69B, ZFP90, ZFP91, ZFP91-CNTF, ZFPL1, ZFPM2, ZFR, ZFR2, ZFTRAF1, ZFYVE1, ZFYVE16, ZFYVE21, ZGRF1, ZHX1, ZHX1-C8orf76, ZIC2, ZIC3, ZIC5, ZKSCAN1, ZKSCAN2, ZKSCAN3, ZKSCAN4, ZKSCAN5, ZKSCAN7, ZKSCAN8,
ZMAT1, ZMAT2, ZMAT4, ZMAT5, ZMIZ1, ZMPSTE24, ZMYM1, ZMYM2, ZMYM4, ZMYM5, ZMYND12, ZMYND8, ZNF10, ZNF100, ZNF101, ZNF106, ZNF107, ZNF114, ZNF117, ZNF121, ZNF133, ZNF134, ZNF135, ZNF138, ZNF14,
ZNF140, ZNF141, ZNF143, ZNF146, ZNF148, ZNF16, ZNF160, ZNF165, ZNF169, ZNF174, ZNF18, ZNF180, ZNF189, ZNF197, ZNF2, ZNF202, ZNF205, ZNF207, ZNF212, ZNF217, ZNF225, ZNF227, ZNF23, ZNF235, ZNF24,
ZNF250, ZNF253, ZNF254, ZNF26, ZNF260, ZNF266, ZNF267, ZNF273, ZNF274, ZNF277, ZNF280A, ZNF280B, ZNF280C, ZNF280D, ZNF282, ZNF296, ZNF30, ZNF300, ZNF302, ZNF311, ZNF317, ZNF318, ZNF32, ZNF320, ZNF321P,
ZNF326, ZNF334, ZNF335, ZNF337, ZNF33B, ZNF34, ZNF341, ZNF343, ZNF346, ZNF35, ZNF350, ZNF354A, ZNF354B, ZNF362, ZNF367, ZNF383, ZNF385A, ZNF391, ZNF394, ZNF397, ZNF398, ZNF407, ZNF408, ZNF41, ZNF410,
ZNF414, ZNF423, ZNF425, ZNF426, ZNF429, ZNF430, ZNF431, ZNF432, ZNF440, ZNF441, ZNF442, ZNF445, ZNF449, ZNF451, ZNF460, ZNF461, ZNF48, ZNF485, ZNF486, ZNF487, ZNF490, ZNF493, ZNF496, ZNF500, ZNF501,
ZNF502, ZNF506, ZNF507, ZNF511, ZNF511-PRAP1, ZNF512, ZNF513, ZNF514, ZNF517, ZNF518A, ZNF519, ZNF524, ZNF526, ZNF528, ZNF532, ZNF541, ZNF544, ZNF550, ZNF551, ZNF555, ZNF561, ZNF562, ZNF564, ZNF565, ZNF566,
ZNF570, ZNF573, ZNF574, ZNF577, ZNF580, ZNF581, ZNF582, ZNF584, ZNF585B, ZNF587B, ZNF589, ZNF593, ZNF598, ZNF608, ZNF609, ZNF610, ZNF616, ZNF619, ZNF620, ZNF621, ZNF622, ZNF623, ZNF625, ZNF625-ZNF20, ZNF626,
ZNF627, ZNF628, ZNF629, ZNF638, ZNF644, ZNF646, ZNF649, ZNF655, ZNF66, ZNF660, ZNF668, ZNF669, ZNF670, ZNF670-ZNF695, ZNF672, ZNF675, ZNF678, ZNF682, ZNF684, ZNF687, ZNF689, ZNF69, ZNF70, ZNF700, ZNF706,
ZNF707, ZNF708, ZNF709, ZNF710, ZNF713, ZNF714, ZNF718, ZNF721, ZNF724, ZNF730, ZNF732, ZNF736, ZNF738, ZNF74, ZNF746, ZNF749, ZNF75A, ZNF75D, ZNF764, ZNF766, ZNF768, ZNF77, ZNF770, ZNF771, ZNF775,
ZNF778, ZNF780A, ZNF783, ZNF784, ZNF785, ZNF786, ZNF787, ZNF788P, ZNF789, ZNF79, ZNF791, ZNF793, ZNF8, ZNF800, ZNF805, ZNF808, ZNF816, ZNF821, ZNF829, ZNF830, ZNF839, ZNF84, ZNF841, ZNF843, ZNF844,
ZNF846, ZNF852, ZNF875, ZNF878, ZNF891, ZNF91, ZNF92, ZNF93, ZNFX1, ZNHIT2, ZNHIT6, ZNRD2, ZNRF1, ZNRF3, ZPR1, ZRANB2, ZRANB3, ZSCAN10, ZSCAN12, ZSCAN16, ZSCAN2, ZSCAN21, ZSCAN23, ZSCAN25, ZSCAN26,
ZSCAN29, ZSCAN30, ZSCAN31, ZSCAN32, ZSCAN5A, ZSCAN9, ZSWIM1, ZSWIM3, ZSWIM4, ZSWIM6, ZSWIM7, ZSWIM9, ZWILCH, ZWINT, ZXDC, ZYG11B, ZYX, ZZEF1, ZZZ3
